Organism: Caenorhabditis elegans
Source: Gene Ontology annotations
Aspect: cellular component
Evidence codes: IBA biological aspect of ancestor; IDA direct assay; IEA electronic annotation; NAS non-traceable author statement

Genes annotated directly (6):
- lgg-1 (Protein lgg-1): located in, IDA PMID:12958363; IDA PMID:22560223; IDA PMID:24882217; IEA
- lgg-2 (Protein lgg;Protein lgg-2): located in, IEA
- vps-15 (non-specific serine/threonine protein kinase): located in, IEA
- vps-18 (Vacuolar protein sorting-associated protein 18 homolog): located in, IEA
- atg-13 (Autophagy-related protein 13 homolog): is active in, IBA | located in, NAS PMID:19377305
- unc-51 (Serine/threonine-protein kinase unc-51): is active in, IBA | located in, NAS PMID:19377305

Genes annotated directly: is active in, IBA (8):
- tbc-12 (Rab-GAP TBC domain-containing protein)
- Y105C5A.24 (Protein kinase domain-containing protein)
- atg-9 (Autophagy-related protein 9)
- atg-5 (Autophagy-related protein 5)
- alfa-1 (ALS/FTD Associated gene homolog)
- T07F12.4 (Protein kinase domain-containing protein)
- epg-8 (MRG domain-containing protein)
- rbg-2 (Rab3 GTPase-activating protein regulatory subunit)

Complexes and other annotated entities (1):
- unc-51-atg-13 complex: located in, NAS PMID:19377305

Further genes annotated to more specific terms (13):
- atg-16.1 (Autophagic-related protein 16.1)
- atg-16.2 (Autophagic-related protein 16.2)
- gldi-4 (ZZ-type domain-containing protein)
- lgg-3 (Ubiquitin-like protein atg-12)
- rab-30 (Ras-related protein Rab-30)
- sqst-1 (ZZ-type domain-containing protein)
- sqst-2 (ZZ-type domain-containing protein)
- sqst-3 (ZZ-type domain-containing protein)
- sqst-4 (ZZ-type domain-containing protein)
- sqst-5 (ZZ-type domain-containing protein)
- T24H7.9 (GyrI-like small molecule binding domain-containing protein)
- ykt-6 (synaptobrevin family protein)
- ZC247.1 (63 kDa sperm flagellar membrane protein)

GO term: autophagosome
A double-membrane-bounded compartment that engulfs endogenous cellular material as well as invading microorganisms to target them to the lytic vacuole/lysosome for degradation as part of macroautophagy.
Identifier: GO:0005776
Synonyms: autophagic vacuole
Parent terms: is a vacuole
Child terms with annotated genes: autophagosome membrane (9); amphisome (6)
